# Hydrocarbons, Chlorinated

Organism: Homo sapiens
Source: Harmonizome dataset CTD Gene-Chemical Interactions
Set type: chemical
Association: gene-chemical associations by manual literature curation
Measurement: association by literature curation

Genes (15):
MYC, CTNNB1, MAPK3, MAPK1, CCND3, EPHX2, RB1, TSHB, ALB, ABCB1, CCNE1, GCLC, AR, AKT1, CCND1

Link: http://ctdbase.org/detail.go?type=chem&acc=D006843
